Organism: Saccharomyces cerevisiae S288C
Source: Gene Ontology annotations
Aspect: molecular function
Evidence codes: EXP inferred from experiment; IBA biological aspect of ancestor; IDA direct assay; IEA electronic annotation; IMP mutant phenotype; RCA reviewed computational analysis

Genes annotated directly (10):
- COR1: contributes to, IDA PMID:3023384
- QCR10: contributes to, IMP PMID:8175712
- COB (cytochrome b): contributes to, IDA PMID:391561; IBA | enables, EXP PMID:2551731; IDA PMID:8031140; IEA
- QCR2: contributes to, IMP PMID:3028797
- QCR9: contributes to, IMP PMID:1332881
- QCR8: enables, IMP PMID:8786239
- QCR7: contributes to, IMP PMID:2540976
- RIP1: enables, EXP PMID:1657998; IMP PMID:2537289; EXP PMID:2538628; IEA
- CYT1: enables, IMP PMID:11279090; IEA; IBA
- QCR6: contributes to, IMP PMID:8288589

Complexes and other annotated entities (1):
- Mitochondrial respiratory chain complex III: enables, IDA PMID:10764779; IDA (occurs in mitochondrial inner membrane) PMID:42299077; RCA (part of aerobic electron transport chain; occurs in cytosol; has input ferricytochrome c; has input ubiquinol-6; has output ferrocytochrome c)

GO term: quinol-cytochrome-c reductase activity
Enables the transfer of a solute or solutes from one side of a membrane to the other according to the reaction: a quinol + 2 Fe(III)-cytochrome c = a quinone + 2 Fe(II)-cytochrome c + 2 H+(out).
Identifier: GO:0008121
Parent terms: is a electron transfer activity; is a proton transmembrane transporter activity; is a oxidoreduction-driven active transmembrane transporter activity; is a oxidoreductase activity, acting on diphenols and related substances as donors; is a active monoatomic ion transmembrane transporter activity
